regulation of apoptosis involved in tissue homeostasis
Gallus gallus, Gene Ontology annotations

Any process that modulates the occurrence or rate of cell death by apoptosis that results in the maintenance of the steady-state number of cells within a tissue.

Identifier: GO:0060785
Parent terms: is a regulation of apoptotic process; part of homeostasis of number of cells within a tissue
Aspect: biological process
Evidence codes: IEA electronic annotation; IMP mutant phenotype

Genes annotated directly (2):
- BIRC8 (baculoviral IAP repeat containing 8): involved in, IEA
- SHH (sonic hedgehog): involved in, IMP (occurs in retina) PMID:11336495
